Organism: Pseudomonas aeruginosa PAO1
Source: Gene Ontology annotations
Aspect: molecular function
Evidence codes: IBA biological aspect of ancestor; IEA electronic annotation

Genes annotated directly (2):
- PA4724 (glutamyl-Q tRNA(Asp) synthetase): enables, IBA
- gltX: enables, IEA; IBA

GO term: glutamate-tRNA ligase activity
Catalysis of the reaction: ATP + L-glutamate + tRNA(Glu) = AMP + diphosphate + L-glutamyl-tRNA(Glu).
Identifier: GO:0004818
Synonyms: glutamyl-tRNA synthetase activity
Parent terms: is a aminoacyl-tRNA ligase activity
